Disease: Episodic flaccid weakness
Species: Homo sapiens
Database: DisGeNET, all sources
UMLS: C4025572
Class: Finding

Score 0.1 to 0.3 (6):
CACNA1S, GABRA3, SCN4A, KCNE3, TANGO2, KCNJ18
